Gene set: Ohtahara syndrome
Species: Homo sapiens
Database: Enrichr library Rare Diseases GeneRIF Gene Lists
Set type: genes associated with a disease
Resource: https://www.ncbi.nlm.nih.gov/gene/about-generif

Genes (31):
- GABBR2 (gamma-aminobutyric acid type B receptor subunit 2)
- SCN2A (sodium voltage-gated channel alpha subunit 2)
- PIGQ (phosphatidylinositol glycan anchor biosynthesis class Q)
- PTPN23 (protein tyrosine phosphatase non-receptor type 23)
- SCN8A (sodium voltage-gated channel alpha subunit 8)
- SMC1A (structural maintenance of chromosomes 1A)
- GNAO1 (G protein subunit alpha o1)
- HCN1 (hyperpolarization activated cyclic nucleotide gated potassium channel 1)
- DNM1L (dynamin 1L)
- ATP1A3 (ATPase Na+/K+ transporting subunit alpha 3)
- SLC35A3 (solute carrier family 35 member A3)
- NIPBL (NIPBL cohesin loading factor)
- PCDH19 (protocadherin 19)
- ARX (aristaless related homeobox)
- KCNT1 (potassium sodium-activated channel subfamily T member 1)
- KCNQ2 (potassium voltage-gated channel subfamily Q member 2)
- CDKL5 (cyclin dependent kinase like 5)
- STX1A (syntaxin 1A)
- KCNQ3 (potassium voltage-gated channel subfamily Q member 3)
- PIGA (phosphatidylinositol glycan anchor biosynthesis class A)
- ARV1 (ARV1 fatty acid homeostasis modulator)
- GABRA1 (gamma-aminobutyric acid type A receptor subunit alpha1)
- PPP3CA (protein phosphatase 3 catalytic subunit alpha)
- BRAT1 (BRCA1 associated ATM activator 1)
- DNM1 (dynamin 1)
- WWOX (WW domain containing oxidoreductase)
- SLC13A5 (solute carrier family 13 member 5)
- STXBP1 (syntaxin binding protein 1)
- CASK (calcium/calmodulin dependent serine protein kinase)
- SEPSECS (Sep (O-phosphoserine) tRNA:Sec (selenocysteine) tRNA synthase)
- SIK1 (salt inducible kinase 1)
